Organism: Danio rerio
Source: Alliance of Genome Resources disease annotations
Evidence codes: IEA electronic annotation

Associated genes (42):
- adamtsl2 (ADAMTS like 2): implicated via orthology, IEA based on Adamtsl2 (Mmu)
- agt (angiotensinogen): implicated via orthology, IEA based on Agt (Rno)
- akt1 (AKT serine/threonine kinase 1): implicated via orthology, IEA based on Akt1 (Rno)
- bada (BCL2 associated agonist of cell death a): implicated via orthology, IEA based on Bad (Rno)
- badb (BCL2 associated agonist of cell death b): implicated via orthology, IEA based on Bad (Rno)
- baxa (BCL2 associated X, apoptosis regulator a): marker via orthology, IEA based on Bax (Rno)
- bcl2a (BCL2 apoptosis regulator a): implicated via orthology, IEA based on Bcl2 (Rno)
- bcl2l1 (BCL2 like 1): implicated via orthology, IEA based on Bcl2l1 (Rno)
- casp3a (caspase 3, apoptosis-related cysteine peptidase a): marker via orthology, IEA based on Casp3 (Rno)
- casp3b (caspase 3, apoptosis-related cysteine peptidase b): marker via orthology, IEA based on Casp3 (Rno)
- ccnd1 (cyclin D1): marker via orthology, IEA based on Ccnd1 (Rno)
- ccnd2a (cyclin D2, a): marker via orthology, IEA based on Ccnd2 (Rno)
- ccnd2b (cyclin D2, b): marker via orthology, IEA based on Ccnd2 (Rno)
- cfl1 (cofilin 1): marker via orthology, IEA based on Cfl1 (Rno)
- cnr1 (cannabinoid receptor 1): implicated via orthology, IEA based on Cnr1 (Rno)
- dynll1 (dynein, light chain, LC8-type 1): implicated via orthology, IEA based on Dynll1 (Rno)
- edn1 (endothelin 1): marker via orthology, IEA based on Edn1 (Rno)
- ednraa (endothelin receptor type Aa): marker via orthology, IEA based on Ednra (Rno)
- ednrab (endothelin receptor type Ab): marker via orthology, IEA based on Ednra (Rno)
- fabp4a (fatty acid binding protein 4a): marker via orthology, IEA based on Fabp4 (Rno)
- fabp4b (fatty acid binding protein 4b): marker via orthology, IEA based on Fabp4 (Rno)
- fgf2 (fibroblast growth factor 2): implicated via orthology, IEA based on FGF2 (Hsa)
- gja1b (gap junction protein alpha 1b): marker via orthology, IEA based on Gja1 (Rno)
- hdac3 (histone deacetylase 3): marker via orthology, IEA based on Hdac3 (Rno)
- hdac4 (histone deacetylase 4): marker via orthology, IEA based on HDAC4 (Hsa)
- igfbp3 (insulin like growth factor binding protein 3): implicated via orthology, IEA based on Igfbp3 (Rno)
- il6 (interleukin 6 (interferon, beta 2)): implicated via orthology, IEA based on Il6 (Rno)
- kdr (kinase insert domain receptor (a type III receptor tyrosine kinase)): marker via orthology, IEA based on Kdr (Rno)
- mcama (melanoma cell adhesion molecule a): marker via orthology, IEA based on Mcam (Rno)
- mcamb (melanoma cell adhesion molecule b): marker via orthology, IEA based on Mcam (Rno)
- nos1 (nitric oxide synthase 1 (neuronal)): implicated via orthology, IEA based on Nos1 (Rno)
- nos2a (nitric oxide synthase 2a, inducible): marker via orthology, IEA based on Nos2 (Rno)
- nos2b (nitric oxide synthase 2b, inducible): marker via orthology, IEA based on Nos2 (Rno)
- p2ry1 (purinergic receptor P2Y1): implicated via orthology, IEA based on P2ry1 (Rno)
- p2ry2.3 (purinergic receptor P2Y2, tandem duplicate 3): implicated via orthology, IEA based on P2ry2 (Rno)
- pde5ab (phosphodiesterase 5A, cGMP-specific, b): implicated via orthology, IEA based on Pde5a (Rno)
- prkg1a (protein kinase cGMP-dependent 1a): marker via orthology, IEA based on Prkg1 (Rno)
- tgfb1a (transforming growth factor, beta 1a): marker via orthology, IEA based on Tgfb1 (Rno)
- thbd (thrombomodulin): marker via orthology, IEA based on THBD (Hsa)
- tnfa (tumor necrosis factor a (TNF superfamily, member 2)): marker via orthology, IEA based on Tnf (Rno)
- xrcc1 (X-ray repair complementing 1): implicated via orthology, IEA based on XRCC1 (Hsa)
- zgc:153993 (zgc:153993): marker via orthology, IEA based on Bax (Rno)

Further genes annotated to more specific terms (5):
angpt2a apoda.2 apodb tgfbr2a tgfbr2b

Disease: impotence
A sexual dysfunction that is characterized by persistent or recurrent inability to achieve or to maintain an erection during sexual activity.
Identifier: DOID:1875
Synonyms: erectile dysfunction; male impotence; male sexual impotence; sexual impotence
Parent terms: is a sexual dysfunction
Child terms with annotated genes: vasculogenic impotence (6)
